# PMC5969560 F1

Organism: Homo sapiens
Source: Enrichr library PFOCR Pathways 2023
Set type: genes read from a pathway figure of a published paper
Resource: https://pfocr.wikipathways.org/

Genes (9):
- BCS1L (BCS1 ubiquinol-cytochrome c reductase complex chaperone)
- CYC1 (cytochrome c1)
- FES (FES proto-oncogene, tyrosine kinase)
- TTC19 (tetratricopeptide repeat domain 19)
- UQCRC1 (ubiquinol-cytochrome c reductase core protein 1)
- UQCRC2 (ubiquinol-cytochrome c reductase core protein 2)
- UQCRFS1 (ubiquinol-cytochrome c reductase, Rieske iron-sulfur polypeptide 1)
- UQCRH (ubiquinol-cytochrome c reductase hinge protein)
- UQCRH-PS1

Study: PMC5969560
